Organism: Homo sapiens
Source: Harmonizome dataset HMDB Metabolites of Enzymes
Set type: metabolite
Association: protein-metabolite associations by manual literature curation
Measurement: association by literature curation

Genes (34):
- APOA1 (apolipoprotein A1)
- APOA4 (apolipoprotein A4)
- APOA5 (apolipoprotein A5)
- APOB (apolipoprotein B)
- APOC3 (apolipoprotein C3)
- APOE (apolipoprotein E)
- CD36 (CD36 molecule (CD36 blood group))
- CEL (carboxyl ester lipase)
- CES1 (carboxylesterase 1)
- CETP (cholesteryl ester transfer protein)
- CPT1A (carnitine palmitoyltransferase 1A)
- CPT1B (carnitine palmitoyltransferase 1B)
- CPT2 (carnitine palmitoyltransferase 2)
- DGAT1 (diacylglycerol O-acyltransferase 1)
- DGAT2 (diacylglycerol O-acyltransferase 2)
- LIPA (lipase A, lysosomal acid type)
- LIPC (lipase C, hepatic type)
- LIPE (lipase E, hormone sensitive type)
- LIPF (lipase F, gastric type)
- LIPG (lipase G, endothelial type)
- LPL (lipoprotein lipase)
- MGLL (monoglyceride lipase)
- MOGAT1 (monoacylglycerol O-acyltransferase 1)
- MOGAT2 (monoacylglycerol O-acyltransferase 2)
- MOGAT3 (monoacylglycerol O-acyltransferase 3)
- MTTP (microsomal triglyceride transfer protein)
- P4HB (prolyl 4-hydroxylase subunit beta)
- PLB1 (phospholipase B1)
- PNLIP (pancreatic lipase)
- PNLIPRP1 (pancreatic lipase related protein 1)
- PNLIPRP2 (pancreatic lipase related protein 2 (gene/pseudogene))
- PNPLA3 (patatin like domain 3, 1-acylglycerol-3-phosphate O-acyltransferase)
- PNPLA4 (patatin like domain 4, phospholipase and triacylglycerol lipase)
- SLC27A1 (solute carrier family 27 member 1)

Gene set: TG(14:0/22:4(7Z,10Z,13Z,16Z)/22:2(13Z,16Z))
Link: http://www.hmdb.ca/metabolites/HMDB42711
